microRNA set: endoribonuclease activity, cleaving miRNA-paired mRNA (GO:0090624)
Species: Homo sapiens
Database: miEAA, GO Annotations indirect mature

microRNAs (445):
hsa-miR-6811-5p hsa-miR-211-5p hsa-miR-6827-5p hsa-miR-7109-5p hsa-miR-671-5p hsa-miR-31-3p hsa-miR-4700-5p hsa-miR-6887-5p hsa-miR-548b-5p hsa-miR-6887-3p hsa-miR-6856-5p hsa-miR-4306 hsa-miR-4646-5p hsa-miR-381-3p hsa-miR-6870-5p hsa-miR-6856-3p hsa-miR-6132 hsa-miR-6129 hsa-miR-548x-5p hsa-miR-504-3p hsa-miR-520d-5p hsa-miR-4731-5p hsa-miR-767-3p hsa-miR-302d-3p hsa-miR-3144-5p
hsa-miR-3690 hsa-miR-6797-5p hsa-miR-24-3p hsa-miR-4744 hsa-miR-1255a hsa-miR-219b-3p hsa-miR-4728-5p hsa-miR-6790-3p hsa-miR-6778-3p hsa-miR-1298-3p hsa-miR-329-3p hsa-miR-6742-3p hsa-let-7a-5p hsa-miR-3941 hsa-miR-7162-5p hsa-miR-548ad-5p hsa-miR-30d-5p hsa-miR-92a-1-5p hsa-miR-4495 hsa-miR-520a-5p hsa-miR-8055 hsa-miR-6769a-5p hsa-miR-6769b-5p hsa-miR-4727-5p hsa-miR-8081
hsa-miR-6841-3p hsa-miR-4715-3p hsa-miR-6719-3p hsa-miR-520e-3p hsa-miR-4635 hsa-miR-520a-3p hsa-miR-1976 hsa-miR-3672 hsa-miR-548c-3p hsa-miR-4485-5p hsa-miR-3918 hsa-miR-5010-5p hsa-miR-4279 hsa-miR-939-5p hsa-miR-6133 hsa-miR-548aq-5p hsa-miR-583 hsa-miR-605-3p hsa-miR-497-5p hsa-miR-6868-3p hsa-miR-6803-5p hsa-miR-19a-3p hsa-miR-195-3p hsa-miR-6758-5p hsa-miR-6804-5p
hsa-miR-8085 hsa-miR-4522 hsa-miR-6783-3p hsa-miR-6513-3p hsa-miR-548f-5p hsa-miR-519d-3p hsa-miR-764 hsa-miR-6878-5p hsa-miR-6744-3p hsa-miR-7111-5p hsa-miR-4739 hsa-miR-7-2-3p hsa-miR-3616-3p hsa-miR-5692a hsa-miR-6895-5p hsa-miR-660-3p hsa-miR-6847-3p hsa-miR-8485 hsa-miR-3908 hsa-miR-551b-5p hsa-miR-4639-3p hsa-miR-19b-3p hsa-miR-3691-3p hsa-miR-6763-5p hsa-miR-6821-3p
hsa-miR-548ae-5p hsa-miR-524-5p hsa-miR-302f hsa-miR-4722-5p hsa-miR-6817-5p hsa-miR-525-5p hsa-miR-5582-5p hsa-miR-4263 hsa-miR-7-1-3p hsa-miR-6754-3p hsa-miR-548p hsa-miR-4686 hsa-miR-4785 hsa-miR-4740-3p hsa-miR-412-3p hsa-miR-4698 hsa-miR-526b-3p hsa-miR-3180-5p hsa-miR-1343-3p hsa-miR-145-3p hsa-miR-5089-5p hsa-miR-4526 hsa-miR-1468-3p hsa-miR-495-3p hsa-miR-301b-3p
hsa-miR-5006-3p hsa-miR-5002-5p hsa-miR-548k hsa-miR-3680-3p hsa-miR-4312 hsa-miR-4766-3p hsa-miR-1827 hsa-miR-6832-3p hsa-miR-4768-3p hsa-miR-3934-5p hsa-miR-6829-3p hsa-miR-4757-5p hsa-miR-5007-3p hsa-miR-3942-5p hsa-miR-4295 hsa-miR-383-3p hsa-miR-873-5p hsa-miR-6793-3p hsa-miR-6807-5p hsa-miR-627-5p hsa-miR-3120-3p hsa-miR-3649 hsa-miR-5685 hsa-miR-1245a hsa-miR-148a-3p
hsa-miR-150-5p hsa-miR-3192-5p hsa-miR-4680-5p hsa-miR-6794-3p hsa-miR-33a-5p hsa-miR-520b-3p hsa-miR-548ay-5p hsa-miR-3940-5p hsa-miR-106a-3p hsa-miR-6873-5p hsa-miR-6893-5p hsa-miR-302a-3p hsa-miR-148b-3p hsa-miR-192-5p hsa-miR-4719 hsa-miR-4665-5p hsa-miR-5003-3p hsa-miR-149-3p hsa-miR-4703-5p hsa-miR-578 hsa-miR-6791-3p hsa-miR-4252 hsa-miR-548n hsa-miR-184 hsa-miR-548i
hsa-miR-3135b hsa-miR-15b-5p hsa-miR-937-5p hsa-miR-5094 hsa-miR-7113-3p hsa-miR-548ar-5p hsa-miR-6785-5p hsa-miR-8063 hsa-miR-186-3p hsa-miR-181b-3p hsa-miR-6751-5p hsa-miR-548d-5p hsa-miR-107 hsa-miR-4776-5p hsa-miR-454-3p hsa-miR-181b-2-3p hsa-miR-93-5p hsa-miR-6852-5p hsa-miR-625-5p hsa-miR-6514-3p hsa-miR-424-5p hsa-miR-4466 hsa-miR-1295a hsa-miR-602 hsa-miR-940
hsa-miR-4668-3p hsa-miR-4510 hsa-miR-143-5p hsa-miR-4644 hsa-miR-6795-5p hsa-miR-204-5p hsa-miR-603 hsa-miR-6777-5p hsa-miR-4507 hsa-miR-513b-5p hsa-miR-215-5p hsa-miR-6866-5p hsa-miR-576-5p hsa-miR-4525 hsa-miR-214-3p hsa-miR-646 hsa-miR-6125 hsa-miR-6878-3p hsa-miR-1248 hsa-miR-6752-3p hsa-miR-654-5p hsa-miR-2277-3p hsa-miR-106a-5p hsa-miR-152-3p hsa-miR-33b-5p
hsa-miR-30a-5p hsa-miR-16-2-3p hsa-miR-4308 hsa-miR-548e-5p hsa-miR-3664-5p hsa-miR-510-3p hsa-miR-539-3p hsa-miR-4666a-5p hsa-miR-186-5p hsa-miR-548bb-5p hsa-miR-20b-5p hsa-miR-6165 hsa-miR-10b-3p hsa-miR-132-3p hsa-miR-548y hsa-miR-16-5p hsa-miR-374b-3p hsa-miR-6731-5p hsa-miR-541-3p hsa-miR-3921 hsa-miR-455-3p hsa-miR-4430 hsa-miR-6506-5p hsa-miR-548c-5p hsa-miR-187-5p
hsa-miR-548j-5p hsa-miR-410-3p hsa-miR-203b-3p hsa-miR-302b-3p hsa-miR-4755-5p hsa-miR-5689 hsa-miR-376a-3p hsa-miR-4653-5p hsa-miR-2115-5p hsa-miR-95-5p hsa-miR-6793-5p hsa-miR-7106-3p hsa-miR-3121-3p hsa-miR-4690-3p hsa-miR-6794-5p hsa-miR-17-5p hsa-miR-3150a-3p hsa-miR-362-3p hsa-miR-6864-3p hsa-miR-6750-5p hsa-miR-15a-5p hsa-miR-34c-3p hsa-miR-6825-5p hsa-miR-548av-5p hsa-miR-802
hsa-miR-372-3p hsa-miR-4756-5p hsa-miR-675-5p hsa-miR-3619-5p hsa-miR-623 hsa-miR-106b-5p hsa-miR-373-3p hsa-miR-7158-3p hsa-miR-944 hsa-miR-8054 hsa-miR-548aw hsa-miR-4714-5p hsa-miR-4528 hsa-miR-892c-5p hsa-miR-516a-3p hsa-miR-6883-5p hsa-miR-6808-5p hsa-miR-548am-5p hsa-miR-548au-5p hsa-miR-6838-5p hsa-miR-1249-5p hsa-miR-6820-5p hsa-miR-548an hsa-miR-548aj-5p hsa-miR-6511b-5p
hsa-miR-548v hsa-miR-4769-3p hsa-miR-8079 hsa-miR-619-5p hsa-miR-222-3p hsa-miR-92b-5p hsa-miR-6127 hsa-miR-195-5p hsa-miR-6889-5p hsa-miR-548az-5p hsa-miR-1304-3p hsa-miR-6074 hsa-miR-504-5p hsa-miR-4746-3p hsa-miR-877-5p hsa-miR-204-3p hsa-miR-6828-3p hsa-miR-548t-5p hsa-miR-548h-5p hsa-miR-6822-5p hsa-miR-1255b-5p hsa-miR-6777-3p hsa-miR-3133 hsa-miR-548a-5p hsa-miR-103a-3p
hsa-miR-4699-3p hsa-miR-4270 hsa-miR-302c-3p hsa-miR-4328 hsa-miR-5698 hsa-miR-4420 hsa-miR-130b-3p hsa-miR-520c-3p hsa-miR-223-5p hsa-miR-4284 hsa-miR-542-5p hsa-miR-466 hsa-miR-4643 hsa-miR-99a-5p hsa-miR-1207-5p hsa-miR-4723-5p hsa-miR-1306-5p hsa-miR-6781-5p hsa-miR-624-3p hsa-miR-516b-3p hsa-miR-761 hsa-miR-5193 hsa-miR-323a-3p hsa-miR-4524a-3p hsa-miR-520d-3p
hsa-miR-382-3p hsa-miR-4634 hsa-miR-6792-5p hsa-miR-6755-3p hsa-miR-301a-3p hsa-miR-3613-3p hsa-miR-4441 hsa-miR-3666 hsa-miR-505-5p hsa-miR-130a-3p hsa-miR-302e hsa-miR-122-5p hsa-miR-4682 hsa-miR-658 hsa-miR-302c-5p hsa-miR-3197 hsa-miR-8089 hsa-let-7b-5p hsa-miR-548l hsa-miR-6077 hsa-miR-548ab hsa-miR-124-3p hsa-miR-485-3p hsa-miR-512-3p hsa-miR-491-3p
hsa-miR-212-5p hsa-miR-559 hsa-miR-548w hsa-miR-3175 hsa-miR-6811-3p hsa-miR-3660 hsa-miR-652-3p hsa-miR-6130 hsa-miR-1825 hsa-miR-4763-3p hsa-miR-548as-5p hsa-miR-1193 hsa-miR-548o-5p hsa-miR-640 hsa-miR-548ap-5p hsa-miR-548ak hsa-miR-4256 hsa-miR-92a-2-5p hsa-miR-5589-5p hsa-miR-1911-5p hsa-miR-129-5p hsa-miR-8064 hsa-miR-6754-5p hsa-miR-300 hsa-miR-6843-3p
hsa-miR-3663-5p hsa-miR-126-5p hsa-miR-939-3p hsa-miR-214-5p hsa-miR-4799-5p hsa-miR-23b-5p hsa-miR-3910 hsa-miR-21-5p hsa-miR-6890-3p hsa-miR-6837-3p hsa-miR-1178-3p hsa-miR-1321 hsa-miR-4314 hsa-miR-20a-5p hsa-miR-4803 hsa-miR-1237-3p hsa-miR-6836-5p hsa-miR-1343-5p hsa-miR-185-5p hsa-miR-6730-3p hsa-miR-125a-3p hsa-miR-3652 hsa-miR-4716-3p hsa-miR-4667-5p hsa-miR-23a-5p
hsa-miR-5688 hsa-miR-6765-5p hsa-miR-6848-3p hsa-miR-378a-5p hsa-miR-6131 hsa-miR-1275 hsa-miR-4795-3p hsa-miR-4509 hsa-miR-506-5p hsa-miR-3619-3p hsa-miR-3620-3p hsa-miR-548g-5p hsa-miR-5187-5p hsa-let-7e-5p hsa-miR-4789-5p hsa-miR-4294 hsa-miR-221-3p hsa-miR-1286 hsa-miR-590-5p hsa-miR-7977
